Relations of Homo sapiens RENBP in MSigDB transcription factor motif sets, through Pathway Commons

RENBP has its expression controlled by REPIN1; SREBF1.